retinal rod cell differentiation
Mus musculus, Gene Ontology annotations

The process in which a relatively unspecialized cell acquires the specialized features of a retinal rod cell.

Identifier: GO:0060221
Parent terms: is a camera-type eye photoreceptor cell differentiation
Child terms with annotated genes: retinal rod cell development (14); retinal rod cell fate commitment (1)
Aspect: biological process
Evidence codes: IDA direct assay; IEA electronic annotation; IGI genetic interaction; IMP mutant phenotype; ISO sequence orthology

Genes annotated directly (8):
- Sox8 (SRY (sex determining region Y)-box 8): acts upstream of or within, IGI with Sox9 (occurs in retina; results in acquisition of features of retinal rod cell) PMID:19490914
- Rorb (RAR-related orphan receptor beta): acts upstream of or within, IMP PMID:25296752
- Ndp (Norrie disease (pseudoglioma) (human)): acts upstream of or within, IMP PMID:9071226
- Gnat2 (G protein subunit alpha transducin 2): acts upstream of or within, IDA PMID:19815523; IGI with Gnat1 PMID:19815523; IMP PMID:19815523 | involved in, IEA
- Ptn (pleiotrophin): involved in, ISO
- Gnat1 (G protein subunit alpha transducin 1): acts upstream of or within, IDA PMID:19815523; IGI with Gnat2 PMID:19815523; IMP PMID:19815523 | involved in, IEA
- Bbs10 (Bardet-Biedl syndrome 10): acts upstream of or within, IMP PMID:36125046
- Sox9 (SRY (sex determining region Y)-box 9): acts upstream of or within, IGI with Sox8 (occurs in retina; results in acquisition of features of retinal rod cell) PMID:19490914

Further genes annotated to more specific terms (14):
Ahi1, Alms1, Bbs4, Bhlhe23, Casz1, Ccdc66, Cfh, Naglu, Nrl, Ntrk2, Rp1, Samd11, Samd7, Trpm1
